Organism: Homo sapiens
Source: miEAA, GO Annotations indirect mature

microRNAs (4):
hsa-miR-1-3p, hsa-miR-125b-5p, hsa-miR-193b-3p, hsa-miR-23b-3p

microRNA set: acetolactate synthase activity (GO:0003984)
